Organism: Homo sapiens
Source: Rat Genome Database disease ontology annotations
Evidence codes: IAGP association of genotype and phenotype

Genes annotated directly (1):
- GLRX5 (glutaredoxin 5): IAGP from ClinVar; IAGP from OMIM; IAGP from ClinVar PMID:25741868

Disease: Childhood-Onset Spasticity with Hyperglycinemia
An autosomal recessive disorder characterized by 'variant' nonketotic hyperglycinemia and onset of slowly progressive spasticity that results in impaired gait in the first decade of life. (OMIM)
Identifier: DOID:9001337
Synonyms: SPAHGC; SPASTICITY-ATAXIA-GAIT ANOMALIES SYNDROME
Parent terms: is a hyperglycemia; is a Muscle Spasticity
